WT1-20215353-NEPHRON PROGENITOR-MOUSE
Mus musculus (genes given as human orthologs), Harmonizome dataset ChEA Transcription Factor Binding Site Profiles

Study: PMID:20215353
Set type: transcription factor binding site profile
Association: gene-transcription factor binding site profile associations from low-throughput or high-throughput transcription factor functional studies
Measurement: association by data aggregation

Genes (1602):
ABCC4, ABCD2, ABCF2, ABHD17C, ABI2, ACP6, ACSS1, ACTG1, ACTN1, ACTR10, ADAM11, ADAMTS15, ADAMTS18, ADAMTS19, ADAMTS4, ADD3, ADGRA2, ADGRB1, ADGRG6, ADORA1, ADPRH, AEBP1, AFAP1L2, AFF4, AFTPH,
AGAP1, AGO1, AGPAT3, AHDC1, AJUBA, ALCAM, ALDH4A1, ALDOA, ALMS1, ALPL, AMER1, AMMECR1L, ANAPC5, ANKRD40, ANKS1A, ANO6, ANP32A, ANP32B, ANTXR2, ANXA5, AP1G2, AP1S3, AP2A1, AP2A2, AP4S1,
AP5B1, APBB1, APEH, APP, APPBP2, APRT, AQP11, AR, ARF3, ARF5, ARHGAP10, ARHGAP18, ARHGAP27, ARHGAP39, ARHGAP8, ARHGEF10, ARHGEF2, ARHGEF7, ARID1A, ARID3B, ARID5A, ARID5B, ARL5A, ARL6IP6, ARNT2,
ARPC5, ARPC5L, ARVCF, ASCL1, ASCL2, ASIC4, ASXL1, ATF2, ATF3, ATOH8, ATP11A, ATP11C, ATP2B1, ATP5MC1, ATP6V1B2, ATP6V1F, ATP8B1, ATXN1, ATXN2, ATXN2L, AXIN2, AXL, B3GALNT2, B3GALT4, B3GNT2,
B3GNT8, B4GALNT3, B4GALT2, B4GALT6, BACC1, BACH2, BAHD1, BAIAP2, BAZ2B, BBC3, BBX, BCAM, BCAR3, BCAT1, BCAT2, BCCIP, BCL10, BCL2L11, BCOR, BEND7, BHLHE40, BHLHE41, BIN1, BMP2K, BMP4,
BMP7, BMPER, BNIP1, BNIP3, BNIP3L, BOC, BRD2, BRD4, BRI3, BRICD5, BRSK1, BRWD1, BTBD17, BTG2, BUB1B, C12orf57, C1orf21, C1orf35, C1QTNF12, C1QTNF7, C6orf62, C9orf78, CA11, CA14, CACNA1A,
CACNA1H, CACNA2D1, CACNB1, CACNB3, CACNG2, CALCOCO1, CALM1, CALM2, CAMK2G, CAMTA2, CAPN1, CARD10, CASP2, CASP9, CAVIN1, CBFB, CBX3, CBX4, CBX6, CCDC102A, CCDC69, CCDC92, CCHCR1, CCND2, CCNL1,
CCNT2, CCR10, CD151, CD24, CD302, CD63, CD72, CDC14A, CDH11, CDH2, CDH22, CDH24, CDIP1, CDK19, CDK5R1, CDKN1A, CDKN1C, CEBPA, CELSR1, CELSR3, CEMIP2, CENATAC, CERK, CERS5, CERS6,
CERT1, CGGBP1, CGNL1, CHD1, CHD4, CHEK1, CHIC2, CHKA, CHML, CHP1, CHRD, CHST15, CHTF8, CIC, CIITA, CLCF1, CLDN12, CLEC11A, CLIC1, CLMN, CLOCK, CLSTN1, CLTC, CMTM3, CMTM8,
CNEP1R1, CNN3, CNNM4, CNOT4, CNOT6, CNOT6L, CNPY2, COA7, COBLL1, COL11A1, COL12A1, COL13A1, COL18A1, COL1A2, COL27A1, COL4A5, COL5A1, COPZ2, CORO1B, COX14, COX20, COX5A, CPD, CRABP2, CRCT1,
CRHR1, CRIM1, CRK, CRTC1, CRTC2, CRTC3, CRY2, CRYZL1, CSDC2, CSNK1A1, CSNK1G1, CSNK1G3, CSNK2A1, CSRNP1, CTBP2, CTCF, CTDSP1, CTDSPL2, CTF1, CUL5, CX3CL1, CXorf38, CXXC4, CXXC5, CYP1B1,
CYP46A1, CYS1, DAAM2, DAB1, DACH1, DBI, DBNDD2, DBP, DCAF11, DCAF5, DCBLD2, DCTN6, DCUN1D4, DDIT3, DDR1, DDX11, DDX5, DDX50, DDX6, DEDD, DEK, DENND11, DENND5B, DES, DHRS3,
DHX29, DHX35, DIDO1, DIPK1B, DIRAS2, DKC1, DKK1, DKK2, DLAT, DLGAP3, DLK2, DLL1, DMPK, DNAAF9, DNAJA1, DNAJB12, DNAJB2, DNAJB5, DNAJC17, DNAJC22, DNAJC4, DNAJC7, DNM1, DOCK11, DOCK4,
DPF3, DPY19L3, DPYSL5, DR1, DRC8, DSCR8, DSTYK, DTNB, DUSP1, DUSP2, DUSP23, DUSP4, DUSP6, DUSP7, DYNC1LI2, DYNC2I2, DYNLL1, DYRK2, ECE1, ECHDC3, EDA, EDC3, EED, EEF2K, EFNA1,
EFNA5, EFNB3, EGR1, EGR3, EHBP1, EIF1AX, EIF2B4, EIF4EBP1, EIF5A, ELF1, ELK3, ELOVL6, ELP1, EMC9, EML4, EMP1, ENAH, ENOPH1, ENOX1, ENPEP, ENPP1, EP400, EPAS1, EPB41, EPB41L4A,
EPHB1, EPN3, EPS15, ERBB2, ERC2, ERLIN1, ERN1, ESRP1, ESYT1, ETF1, ETFB, ETS1, ETS2, ETV5, ETV6, EVA1A, EVA1B, EVPL, EXOC6, EXTL2, EYA4, FAABTP, FADS1, FADS3, FAF1,
FAHD1, FAM110B, FAM131A, FAM13B, FAM168A, FAM20B, FAM219A, FAM78B, FAR1, FARP2, FASN, FBLIM1, FBN2, FBXL14, FBXL19, FBXO3, FBXO32, FBXO6, FBXW7, FCHO1, FCHSD2, FEM1B, FERMT2, FGF11, FGF16,
FGF18, FGF20, FGFR2, FGFR3, FHDC1, FHOD1, FIGN, FIP1L1, FIRRM, FJX1, FN3K, FNDC3B, FOSL2, FOXD2, FOXE3, FOXF1, FOXG1, FOXL1, FOXO3, FOXO4, FOXP4, FRMD6, FRZB, FST, FUS,
FXYD5, FXYD6, FYN, FYTTD1, FZD10, FZD4, FZD7, FZD8, G6PC3, GAB1, GABARAPL1, GABBR1, GABPB1, GABRA1, GABRA4, GABRB3, GAD1, GAD2, GADD45G, GALNT1, GALNT11, GALNT12, GALNT17, GALNT18, GALNT2,
GALNT7, GAS1, GATD1, GDF10, GET4, GFRA1, GGNBP2, GHR, GID4, GIT1, GJB5, GKAP1, GLDC, GLI1, GLI3, GLRX, GLUL, GNAI1, GNB2, GNB4, GNG12, GOLM1, GOLPH3, GPC4, GPD1,
GPD2, GPHN, GPR146, GPR176, GPR45, GPRC5A, GPRC5C, GPSM3, GRB14, GRIA3, GRIFIN, GRIN2A, GRINA, GRK6, GRM7, GRTP1, GSE1, GSKIP, GSPT1, GSR, GSTO1, GTF2I, GTPBP3, GTPBP6, H1-10,
H1-2, H2AZ1, H3-3A, HADHB, HAS2, HCAR1, HDAC2, HDLBP, HECTD2, HELLS, HEXIM1, HEYL, HFM1, HHAT, HIBADH, HIC1, HIP1R, HIPK2, HIVEP1, HIVEP2, HK2, HMG20B, HMGA1, HMGA2, HNF1B,
HNRNPD, HNRNPK, HNRNPL, HNRNPLL, HOMER1, HOXA10, HOXA2, HOXA4, HOXA6, HOXB4, HOXB6, HOXB9, HOXC9, HOXD10, HOXD11, HOXD3, HOXD4, HOXD9, HPCA, HPCAL4, HS3ST3B1, HSD11B2, HSP90AB1, HSPA12B, HSPB8,
IBA57, ICAM5, ICOSLG, IER2, IFFO2, IFNGR1, IFNGR2, IGDCC4, IGF1R, IGF2, IGF2BP1, IGF2BP2, IGF2BP3, IGFBP2, IGFBP6, IGSF8, IGSF9, IKBKE, IKZF2, IL17RA, ILF3, IMPA2, IMPDH1, IMPDH2, ING1,
ING2, INHBB, INIP, INKA2, INO80, INPP5F, INPPL1, INSM1, INTS3, INTS6, INTS6L, IRF2, IRF2BPL, IRF3, IRS1, IRX2, IRX3, ISLR, ISYNA1, ITGA3, ITGA5, ITGB1, ITPKA, ITPR1, ITPR2,
ITPR3, ITPRID2, JAG1, JDP2, JPH1, JPH4, JUN, JUP, KANK1, KANK2, KAT2B, KAT7, KCNA1, KCNA3, KCNC2, KCNJ2, KCNJ5, KCNJ8, KCNK3, KCNS2, KCNS3, KCTD11, KCTD14, KCTD15, KCTD21,
KCTD9, KDM2B, KDM3A, KDM5B, KDM6A, KDM6B, KHNYN, KHSRP, KIF1A, KIF21B, KIF23, KIF26B, KIF2A, KIF5C, KISS1R, KLC2, KLF10, KLF13, KLF15, KLF16, KLF3, KLF6, KLF9, KLHL2, KLHL23,
KLHL26, KMT2D, KPNA1, KPNA4, KPNB1, KREMEN2, L1CAM, LAMB1, LAMC1, LAPTM5, LARP1B, LARP6, LASP1, LBX2, LCK, LCMT1, LCORL, LDAF1, LDHB, LDLRAD3, LDLRAD4, LDLRAP1, LEF1, LFNG, LGALS1,
LGR6, LHX1, LHX2, LIMCH1, LIN7B, LLGL1, LMAN2L, LMBRD1, LMNA, LMO4, LMX1B, LNPEP, LONRF3, LOXL1, LOXL3, LPCAT4, LPP, LRBA, LRCH1, LRFN4, LRIF1, LRP1, LRP8, LRRC3, LRRC4,
LRRC42, LRRC8B, LRRC8D, LRRN1, LRRN3, LSP1, LUC7L2, LY6H, LZTS2, MACIR, MACROH2A2, MAFB, MAGEB3, MAGED1, MAGI1, MAN1A1, MAN2A1, MAP1B, MAP3K1, MAP3K12, MAP4K4, MAP7D1, MAPK1, MAPK12, MAPK3,
MAPK9, MAPRE3, MAPT, MARCKSL1, MARK4, MARS2, MARVELD1, MAT2B, MATR3, MB21D2, MBLAC2, MBNL1, MBNL3, MBOAT7, MCAM, MCMBP, MED14, MEF2D, MEGF9, MERTK, METRNL, METTL27, METTL6, METTL9, MFN1,
MFSD6, MGAT1, MGAT3, MGAT4B, MIB1, MICAL1, MIDN, MIF4GD, MINK1, MIX23, MLLT1, MLLT10, MLLT3, MLLT6, MMD, MMP14, MMP23B, MMS19, MNT, MOB1A, MOB3B, MOS, MOV10, MPHOSPH8, MPP2,
MPP3, MRC2, MRGPRE, MRPL48, MRPL55, MSH6, MSI2, MSL1, MST1R, MTDH, MTF2, MTFP1, MTRES1, MTRFR, MTSS1, MXI1, MXRA8, MYBPC2, MYCN, MYL12B, MYO1B, MYO1C, MYO7B, MYO9B, MYZAP,
NAA15, NAB1, NAB2, NACC2, NANOS1, NANS, NAXD, NBL1, NCAM1, NCDN, NCK2, NCKAP1, NCKAP5L, NCOA2, NCOA7, NCOR2, NDFIP1, NDRG1, NEDD4, NEO1, NES, NFAT5, NFATC4, NFIA, NFIB,
NFIC, NFIL3, NFKB2, NGDN, NHERF1, NHERF2, NHERF4, NIBAN1, NID1, NIN, NINJ1, NKAIN3, NKX6-1, NOAZFP, NOPCHAP1, NOS1, NOTCH1, NOTCH3, NPAS2, NPDC1, NPR2, NPTN, NPTX1, NR0B1, NR1I2,
NR2F1, NR2F2, NR2F6, NR4A1, NR4A2, NRDC, NREP, NRF1, NSG1, NT5C2, NTF3, NTN1, NTN4, NUAK1, NUDT4, NUS1, NVL, NXPH3, OAF, OGA, OLFML2A, OPTC, ORAI1, ORC3, ORC4,
ORMDL3, OSBPL5, OSBPL6, OSBPL9, OTX1, OVOL1, OXCT1, OXR1, P3H3, P4HTM, PADI2, PAFAH1B3, PAG1, PAIP2, PALM, PALS1, PAN2, PAN3, PANK1, PARD6G, PARP1, PARVA, PATZ1, PAX2, PAXIP1,
PBX1, PBX2, PCBP4, PCDH7, PCGF2, PCM1, PCMT1, PCOLCE, PDCD4, PDCD6IP, PDE10A, PDE3B, PDGFA, PDGFB, PDGFC, PDIA4, PDLIM4, PDLIM7, PDP1, PDPN, PDZD4, PEA15, PEPD, PER1, PEX19,
PFKL, PFKP, PFN2, PGAP3, PGM2L1, PGPEP1, PGRMC1, PHC1, PHF10, PHF12, PHF13, PHF23, PHGDH, PHKA1, PHKA2, PHLDB1, PI4K2A, PIAS3, PIAS4, PIGP, PIK3IP1, PIK3R1, PIK3R3, PIM1, PIM2,
PIM3, PIN1, PIP4K2C, PIP4P2, PIP5K1C, PITPNA, PITPNC1, PITX2, PJA1, PKDCC, PKNOX2, PLA2G12A, PLAT, PLCB3, PLEC, PLEKHA2, PLEKHF1, PLEKHG2, PLEKHH3, PLIN3, PLPP3, PLPPR1, PLXDC1, PLXDC2, PLXNA2,
PLXNB1, PNKD, PNMT, POGLUT2, POGZ, POLD4, POLN, POMP, PORCN, POU2F1, POU2F2, POU4F1, PPARGC1B, PPFIBP1, PPIA, PPIC, PPM1D, PPM1E, PPP1R1A, PPP1R1B, PPP1R3B, PPP1R9A, PPP1R9B, PPP2R1A, PPP2R2C,
PPP2R5B, PPP2R5E, PPP3CA, PPP4R3A, PPP5C, PPT2, PRADC1, PRAG1, PRCP, PRDX5, PRICKLE3, PRKACA, PRKAR1A, PRKAR1B, PRKAR2B, PRKCE, PRKCH, PRKCI, PRKG2, PRP4K, PRPF40B, PRR14, PRR15, PRR5L, PRRX1,
PRSS12, PRXL2A, PSIP1, PTBP1, PTBP3, PTCH1, PTEN, PTER, PTGER1, PTGIR, PTGR3, PTGS1, PTH1R, PTK7, PTN, PTOV1, PTPN1, PTPN12, PTPN5, PTPN9, PTPRA, PTPRG, PTPRVP, PUM1, PUM2,
PURA, PWWP2B, PXDC1, PYGL, PYGO1, QKI, R3HDM1, RAB10, RAB11FIP5, RAB38, RAB3A, RABEPK, RAD51C, RAD54L2, RADIL, RAI1, RAI14, RALB, RALGDS, RALGPS2, RAP2A, RAPGEF3, RARA, RASA3, RASA4,
RASAL1, RASGRF1, RASGRP2, RASL10B, RAVER2, RBBP5, RBBP7, RBM26, RBM39, RBM4B, RBMS3, RBP1, RBPMS, RBPMS2, RCBTB1, RCC1L, RCC2, RCE1, RCHY1, RCN1, RCOR1, RCOR3, RCSD1, RELB, REST,
REV3L, RFC5, RGMA, RHBDF1, RHEB, RHOBTB3, RHOG, RHOQ, RHPN2, RIC8B, RIMS2, RIPK3, RMI1, RMND1, RMND5A, RND1, RND3, RNF135, RNF138, RNF139, RNF144B, RNF150, RNF152, RNF180, RNF24,
RNPC3, ROBO2, RORC, RPP25, RPS10, RPS20, RPS6KA3, RRAD, RREB1, RSBN1, RSPH1, RSPO1, RTKN, RTL5, RUFY4, RUMY1, RUNX1, RUSC1, RYBP, S100A11, S1PR2, SALL1, SAMD4A, SAMTOR, SATB1,
SATB2, SBNO2, SBSN, SCAF11, SCAMP1, SCD5, SCNN1G, SCRT1, SCUBE3, SCX, SCYL3, SDCBP, SELENOH, SELENOM, SEMA3E, SEMA3F, SEMA4G, SEMA6A, SEMA6D, SENP8, SERINC2, SERPINF2, SERTAD1, SERTAD4, SESN3,
SETD5, SETD7, SF3B3, SFXN3, SGCB, SGTB, SH3BGRL3, SH3BP1, SH3GLB1, SH3PXD2A, SH3RF2, SH3RF3, SH3TC2, SHCBP1L, SHF, SHISA3, SHISA5, SHISA6, SHOC2, SHOX2, SIAE, SIAH2, SINHCAF, SIPA1, SIRT5,
SIVA1, SIX2, SIX4, SIX5, SKAP2, SKIL, SLAIN1, SLC12A4, SLC22A17, SLC25A19, SLC25A37, SLC25A39, SLC25A5, SLC27A1, SLC29A1, SLC29A2, SLC2A1, SLC2A12, SLC30A1, SLC30A3, SLC31A2, SLC32A1, SLC35B2, SLC35E1, SLC35F2,
SLC35F6, SLC37A2, SLC38A2, SLC41A3, SLC45A3, SLC48A1, SLC4A2, SLC4A3, SLC4A4, SLC61A1, SLC6A9, SLC8A2, SLC9A2, SLCO3A1, SLIT3, SLMAP, SLX4, SMAD3, SMAD4, SMAD6, SMAD7, SMARCA2, SMARCA5, SMARCC1, SMIM14,
SMO, SMPD1, SMPD3, SMS, SMTNL2, SMURF2, SMYD3, SNAP29, SNAPC2, SNCAIP, SNX9, SOCS1, SOCS2, SOCS3, SOCS7, SOD3, SORCS1, SOS1, SOX11, SOX12, SOX2, SOX4, SP4, SPA17, SPAG8,
SPCS1, SPHK1, SPIN1, SPRED2, SPRY2, SPSB4, SQSTM1, SRC, SREBF2, SRF, SRPK1, SRSF10, SRSF6, SRSF7, SRSF9, SS18L1, SSR3, SSTR3, SSX2IP, ST3GAL5, ST3GAL6, ST6GALNAC5, ST6GALNAC6, ST8SIA2, STAC2,
STAC3, STAG1, STAU1, STK10, STK24, STK26, STK39, STX16, SUGCT, SULF2, SUN1, SUSD4, SVIL, SVOPL, SYN2, SYNC, SYNCRIP, SYPL2, SYT12, SYVN1, TAC1, TANC1, TAX1BP3, TBC1D1, TBC1D10A,
TBC1D16, TBC1D2B, TBCC, TBL1X, TBL1XR1, TBL2, TBX15, TBX2, TBX3, TCERG1L, TCF23, TCF7L2, TCP11L1, TCP11L2, TDRKH, TEAD3, TEF, TENM4, TESK1, TET2, TEX2, TEX264, TFE3, TFRC, TGFB1,
TGFB3, TGFBI, TGFBR3, TGIF1, TGIF2, THBS1, THNSL2, THUMPD3, TIAL1, TIFA, TIMELESS, TIMM8B, TJAP1, TLE1, TLE3, TLX3, TMC6, TMEFF1, TMEFF2, TMEM106B, TMEM106C, TMEM11, TMEM121B, TMEM126B, TMEM131L,
TMEM132A, TMEM164, TMEM178A, TMEM179, TMEM201, TMEM229B, TMEM237, TMEM245, TMEM263, TMEM35A, TMEM38A, TMEM42, TMEM53, TMEM86A, TMSB4X, TMTC2, TNFRSF12A, TNFRSF1A, TNFRSF25, TNKS, TNPO2, TNRC18, TNS2, TOB1, TOMM20,
TOMM34, TOP1, TOP3B, TOX3, TP53I11, TP73, TPBG, TPD52L1, TPM3, TPM4, TPP1, TRAP1, TRAPPC4, TRAPPC5, TRIL, TRIM3, TRIM33, TRIM46, TRIM62, TRIM8, TRMT112, TRO, TRPC4, TRPM4, TRPS1,
TRPV4, TSC22D1, TSPAN4, TSPAN5, TTL, TTYH2, TUBA3C, TUBB, TUBB2B, TUSC3, TWIST1, TXNDC16, TXNDC5, TYRO3, U2AF2, UAP1, UBAP2L, UBE2C, UBE2D3, UBE2E1, UBE2E2, UBE2H, UBE2R2, UBE2T, UBE2V1,
UBE3A, UBL3, UBN2, UBR1, UBR7, UBTF, UCHL3, UCK2, UCP2, UGP2, UNC13A, UNC5C, UNG, UQCC2, USF2, USP1, USP11, USP14, USP16, USP21, USP25, USP28, USP5, USP9X, USPL1,
UST, UTP14C, UTP18, VAC14, VAMP2, VAMP4, VAMP8, VASN, VASP, VCPKMT, VDAC1, VDR, VEGFA, VEZF1, VGF, VIPR1, VLDLR, VMA22, VPS25, VPS26B, VPS37D, VSTM2B, VTA1, VTI1B, VWA3B,
WASL, WBP1, WBP4, WDFY1, WDR1, WDR26, WDR46, WDTC1, WEE1, WIPF2, WIPI1, WNK1, WNK4, WNT1, WNT11, WSB2, WT1, WWC1, WWC2, WWTR1, XPO1, XPR1, XRN2, XYLT1, YAP1,
YEATS4, YES1, YPEL4, YRDC, YWHAE, YWHAZ, ZBTB1, ZBTB14, ZBTB18, ZBTB37, ZBTB46, ZBTB7A, ZBTB7B, ZBTB7C, ZC3H13, ZC3H7A, ZCCHC3, ZDHHC2, ZDHHC20, ZFAND3, ZFAND5, ZFC3H1, ZFHX3, ZFP28, ZFP3,
ZFP36, ZFP36L1, ZFP36L2, ZFR, ZFTA, ZFYVE1, ZFYVE19, ZFYVE21, ZHX2, ZMAT3, ZMIZ1, ZMYM2, ZNF142, ZNF143, ZNF148, ZNF24, ZNF316, ZNF32, ZNF367, ZNF467, ZNF503, ZNF574, ZNF597, ZNF668, ZNF691,
ZNF821, ZYX
